GO term: ice binding
Species: Rattus norvegicus
Database: Gene Ontology annotations
Description: Binding to ice, water reduced to the solid state by cold temperature. It is a white or transparent colorless substance, crystalline, brittle, and viscoidal.
Identifier: GO:0050825
Synonyms: ice crystal binding
Parent terms: is a small molecule binding
Child terms with annotated genes: antifreeze activity (1)
Aspect: molecular function
Evidence codes: IEA electronic annotation

Genes annotated directly (1):
- Rcor1 (REST corepressor 1): enables, IEA
